# mifepristone

Organism: Homo sapiens
Source: DSigDB
Evidence: approved drug, PubChem bioassay activity

Targets (29):
- ABCB1 (ATP binding cassette subfamily B member 1)
- ADRA2B (adrenoceptor alpha 2B): IC50 26.46 uM
- AR (androgen receptor): Ki 0.00065 uM; IC50 0.001 uM; Potency 0.0019 uM; IC50 0.0022 uM
- BAZ2B (bromodomain adjacent to zinc finger domain 2B): Potency 12.5893 uM
- CBX1 (chromobox 1): Potency 25.1189 uM
- CYP19A1 (cytochrome P450 family 19 subfamily A member 1): Potency 11.8832 uM; Potency 30.6379 uM
- DRD1 (dopamine receptor D1): Potency 2.3108 uM
- ESR1 (estrogen receptor 1): IC50 2.244 uM; Ratio Potency (uM) 3.51016 uM; Potency 6.007 uM; Ratio Potency (uM) 10.1523 uM
- ESR2 (estrogen receptor 2): IC50 0.812 uM; IC50 2.244 uM; Ki 2.876 uM
- FYN (FYN proto-oncogene, Src family tyrosine kinase): IC50 21.357 uM
- GNAS (GNAS complex locus): Potency 35.4813 uM
- MCL1 (MCL1 apoptosis regulator, BCL2 family member)
- MLLT3 (MLLT3 super elongation complex subunit)
- MPHOSPH8 (M-phase phosphoprotein 8): Potency 11.9173 uM
- MTOR (mechanistic target of rapamycin kinase): Potency 11.6681 uM
- NFE2L2 (NFE2 like bZIP transcription factor 2): Ratio Potency (uM) 7.69588 uM; Potency 21.6899 uM; Potency 23.1093 uM
- NPSR1 (neuropeptide S receptor 1): Potency 12.5893 uM
- NR1H4 (nuclear receptor subfamily 1 group H member 4)
- NR3C1 (nuclear receptor subfamily 3 group C member 1): Ki 0.0001 uM; Ki 0.00024 uM; Ki 0.0004 uM; Ki 0.00044 uM
- NR3C2 (nuclear receptor subfamily 3 group C member 2): Ki 0.64 uM; IC50 1.155 uM; IC50 6.0 uM
- OPRK1 (opioid receptor kappa 1): IC50 20.096 uM
- OPRM1 (opioid receptor mu 1): IC50 2.457 uM
- PGR (progesterone receptor): IC50 2.1e-05 uM; IC50 2.5e-05 uM; IC50 2.8e-05 uM; IC50 4.5e-05 uM
- PPARD (peroxisome proliferator activated receptor delta)
- PPARG (peroxisome proliferator activated receptor gamma)
- PREPL (prolyl endopeptidase like)
- SIGMAR1 (sigma receptor chaperone 1): IC50 26.28 uM
- TDP1 (tyrosyl-DNA phosphodiesterase 1): Potency 23.1093 uM
- TP53 (tumor protein p53): Potency 21.1317 uM; Ratio Potency (uM) 23.0374 uM; Ratio Potency (uM) 61.1306 uM; Potency 61.1306 uM
